# lipomatous

Organism: Homo sapiens
Source: Harmonizome dataset GeneRIF Biological Term Annotations
Set type: biological term
Association: gene-biological term associations from literature-supported statements describing functions of genes
Measurement: association by literature curation

Genes (7):
MME, MDM2, CDKN2A, PLAG1, CPM, PRSS1, FABP4
